Gene list: positive regulation of receptor internalization
Species: Homo sapiens
Database: Harmonizome dataset GO Biological Process Annotations 2023
Description: Any process that activates or increases the frequency, rate or extent of receptor internalization. (Gene Ontology, GO_0002092)
Link: http://amigo.geneontology.org/amigo/term/GO_0002092
Set type: biological process
Association: gene-biological process associations from curated gene annotations
Measurement: association by literature curation

Genes (23):
ATAD1, SFRP4, GH1, ARRB2, INSR, APLN, CCL14, VEGFA, PCSK9, ARRB1, MAGI2, GREM1, SELE, NTF3, AHI1, ANGPT1, APELA, CD63, PICK1, EGF, FMR1, TBC1D5, WNT3A
